Organism: Rattus norvegicus
Source: miEAA, GO Annotations indirect mature

microRNAs (1):
rno-miR-127-3p

microRNA set: paraspeckles (GO:0042382)
